ATG16L1 (Homo sapiens): relations recorded in MSigDB transcription factor motif sets

ATG16L1 has its expression controlled by ELK1; FOXN1; PAX4.